Organism: Schizosaccharomyces pombe
Source: Gene Ontology annotations
Aspect: biological process
Evidence codes: IBA biological aspect of ancestor; IEA electronic annotation; IGI genetic interaction; ISS sequence or structural similarity

Genes annotated directly (4):
- pan5 (2-dehydropantoate 2-reductase): involved in, IEA; ISS
- pan6 (pantoate--beta-alanine ligase Pan6): involved in, IGI with liz1 PMID:15075270; IEA; IBA
- srm1 (spermidine synthase): involved in, IEA
- ecm31 (3-methyl-2-oxobutanoatehydroxymethyltransferase): involved in, IEA; IBA

GO term: pantothenate biosynthetic process
The chemical reactions and pathways resulting in the formation of pantothenate, the anion of pantothenic acid. It is a B complex vitamin that is a constituent of coenzyme A and is distributed ubiquitously in foods.
Identifier: GO:0015940
Synonyms: pantothenate anabolism; pantothenate biosynthesis; pantothenate formation; pantothenate synthesis; vitamin B5 biosynthesis; vitamin B5 biosynthetic process
Parent terms: is a pantothenate metabolic process; is a water-soluble vitamin biosynthetic process; is a modified amino acid biosynthetic process; is a monocarboxylic acid biosynthetic process
